Organism: Homo sapiens
Source: miEAA, miRPathDB GO Biological process mature

microRNAs (4):
hsa-miR-1-3p, hsa-miR-100-5p, hsa-miR-206, hsa-miR-6822-3p

microRNA set: protein heterotetramerization
